positive regulation of smoothened signaling pathway (GO:0045880)
Homo sapiens, miEAA, GO Annotations indirect mature

microRNAs (357):
hsa-miR-363-3p, hsa-miR-6877-3p, hsa-miR-4505, hsa-miR-20a-5p, hsa-miR-4433a-3p, hsa-miR-1470, hsa-miR-519a-3p, hsa-miR-939-3p, hsa-miR-3199, hsa-miR-4733-3p, hsa-miR-762, hsa-miR-206, hsa-miR-151a-3p, hsa-miR-550a-3p, hsa-miR-92b-3p, hsa-miR-548f-5p, hsa-miR-6892-3p, hsa-miR-1281, hsa-miR-548x-5p, hsa-miR-4743-5p, hsa-miR-1468-3p, hsa-miR-1288-5p, hsa-miR-1913, hsa-miR-182-5p, hsa-miR-548aw,
hsa-miR-4313, hsa-miR-10a-5p, hsa-miR-154-5p, hsa-miR-30a-5p, hsa-miR-376a-2-5p, hsa-miR-301b-3p, hsa-miR-329-3p, hsa-miR-342-5p, hsa-miR-3915, hsa-miR-7108-3p, hsa-miR-6818-5p, hsa-miR-518c-5p, hsa-miR-500a-3p, hsa-miR-330-5p, hsa-miR-6887-3p, hsa-miR-6768-3p, hsa-miR-1307-3p, hsa-miR-4668-5p, hsa-miR-4430, hsa-miR-4533, hsa-miR-873-5p, hsa-miR-5582-5p, hsa-miR-143-5p, hsa-miR-2681-5p, hsa-miR-1304-3p,
hsa-miR-34c-3p, hsa-miR-5590-3p, hsa-miR-3665, hsa-miR-4667-3p, hsa-miR-6828-5p, hsa-miR-6783-3p, hsa-miR-1247-3p, hsa-miR-4649-3p, hsa-miR-6882-3p, hsa-miR-4711-3p, hsa-miR-212-5p, hsa-miR-4537, hsa-miR-2276-3p, hsa-miR-657, hsa-miR-8485, hsa-miR-504-5p, hsa-miR-19a-3p, hsa-miR-5698, hsa-miR-4492, hsa-miR-766-5p, hsa-miR-324-3p, hsa-miR-4269, hsa-miR-6890-3p, hsa-miR-939-5p, hsa-miR-7113-5p,
hsa-miR-362-3p, hsa-miR-1322, hsa-miR-548az-5p, hsa-miR-152-3p, hsa-miR-4638-5p, hsa-miR-6798-5p, hsa-miR-1343-3p, hsa-miR-7154-3p, hsa-miR-10b-5p, hsa-miR-7114-5p, hsa-miR-5706, hsa-miR-7160-5p, hsa-miR-148a-3p, hsa-miR-6796-3p, hsa-miR-642a-5p, hsa-miR-765, hsa-miR-200c-5p, hsa-miR-5001-3p, hsa-miR-603, hsa-miR-708-5p, hsa-miR-5581-3p, hsa-miR-3187-5p, hsa-miR-4478, hsa-miR-185-3p, hsa-miR-3943,
hsa-miR-4463, hsa-miR-4485-5p, hsa-miR-616-5p, hsa-miR-4499, hsa-miR-185-5p, hsa-miR-6819-3p, hsa-miR-124-3p, hsa-miR-1287-3p, hsa-miR-190a-3p, hsa-miR-1270, hsa-miR-1911-3p, hsa-miR-8052, hsa-miR-3135b, hsa-miR-563, hsa-miR-4498, hsa-miR-4644, hsa-miR-380-5p, hsa-miR-4689, hsa-miR-6720-3p, hsa-miR-1305, hsa-miR-4495, hsa-miR-127-3p, hsa-miR-6872-3p, hsa-miR-4524a-3p, hsa-miR-548ah-5p,
hsa-miR-6894-5p, hsa-miR-378j, hsa-miR-4295, hsa-miR-27a-5p, hsa-miR-379-3p, hsa-miR-6822-5p, hsa-miR-26b-5p, hsa-miR-1295b-5p, hsa-miR-361-5p, hsa-miR-1-5p, hsa-miR-4744, hsa-miR-3185, hsa-miR-2467-3p, hsa-miR-661, hsa-miR-371a-5p, hsa-miR-767-5p, hsa-miR-454-5p, hsa-miR-1343-5p, hsa-miR-335-5p, hsa-miR-485-5p, hsa-miR-4685-5p, hsa-miR-4438, hsa-miR-5692a, hsa-miR-202-3p, hsa-miR-1292-3p,
hsa-miR-6858-5p, hsa-miR-6516-5p, hsa-miR-146a-5p, hsa-miR-1827, hsa-miR-4451, hsa-miR-519c-3p, hsa-miR-373-5p, hsa-miR-4667-5p, hsa-miR-6778-3p, hsa-miR-6825-5p, hsa-miR-660-3p, hsa-miR-592, hsa-miR-9500, hsa-miR-3202, hsa-miR-3150b-3p, hsa-miR-582-3p, hsa-miR-379-5p, hsa-miR-516b-5p, hsa-miR-5002-3p, hsa-miR-431-5p, hsa-miR-5001-5p, hsa-miR-8089, hsa-miR-192-5p, hsa-miR-1271-5p, hsa-miR-345-5p,
hsa-miR-4634, hsa-miR-519b-3p, hsa-miR-25-3p, hsa-miR-615-3p, hsa-miR-328-3p, hsa-miR-485-3p, hsa-miR-3175, hsa-miR-6722-5p, hsa-miR-6750-5p, hsa-miR-130b-3p, hsa-miR-148b-3p, hsa-miR-520f-5p, hsa-miR-6824-3p, hsa-miR-6773-3p, hsa-miR-380-3p, hsa-miR-4446-5p, hsa-miR-501-5p, hsa-miR-92a-3p, hsa-miR-3664-5p, hsa-miR-598-3p, hsa-miR-3190-5p, hsa-miR-4433b-3p, hsa-miR-130a-3p, hsa-miR-6807-5p, hsa-miR-1324,
hsa-miR-2278, hsa-miR-142-5p, hsa-miR-1224-5p, hsa-miR-3529-5p, hsa-miR-504-3p, hsa-miR-4509, hsa-miR-4531, hsa-miR-4469, hsa-miR-5189-5p, hsa-miR-3150a-3p, hsa-miR-605-3p, hsa-miR-4257, hsa-miR-146b-5p, hsa-miR-18a-5p, hsa-miR-432-5p, hsa-miR-6839-5p, hsa-miR-6893-5p, hsa-miR-1285-3p, hsa-miR-139-3p, hsa-miR-133b, hsa-miR-2276-5p, hsa-miR-3609, hsa-miR-4673, hsa-miR-6764-3p, hsa-miR-198,
hsa-miR-4768-3p, hsa-miR-4722-5p, hsa-miR-377-5p, hsa-miR-4435, hsa-miR-595, hsa-miR-1260b, hsa-miR-6860, hsa-miR-19b-3p, hsa-miR-4714-5p, hsa-miR-23a-5p, hsa-miR-4697-3p, hsa-miR-365b-5p, hsa-miR-4740-3p, hsa-miR-4781-3p, hsa-miR-3613-3p, hsa-let-7c-5p, hsa-miR-3929, hsa-miR-6791-5p, hsa-miR-484, hsa-miR-6499-3p, hsa-miR-6813-5p, hsa-miR-215-3p, hsa-miR-7153-5p, hsa-miR-4755-5p, hsa-miR-96-5p,
hsa-miR-193b-3p, hsa-miR-6085, hsa-miR-4284, hsa-miR-411-3p, hsa-miR-7702, hsa-miR-5787, hsa-miR-548aj-5p, hsa-miR-6867-5p, hsa-miR-5681a, hsa-miR-6715b-5p, hsa-miR-4306, hsa-miR-4764-5p, hsa-miR-4700-5p, hsa-miR-4252, hsa-miR-5011-5p, hsa-miR-3652, hsa-miR-6883-3p, hsa-miR-526b-5p, hsa-miR-567, hsa-miR-5693, hsa-miR-6829-3p, hsa-miR-6837-5p, hsa-miR-620, hsa-miR-6512-3p, hsa-miR-27a-3p,
hsa-miR-7703, hsa-miR-4789-5p, hsa-miR-362-5p, hsa-miR-665, hsa-miR-1471, hsa-miR-7106-3p, hsa-miR-612, hsa-miR-3190-3p, hsa-miR-3666, hsa-miR-324-5p, hsa-miR-5584-5p, hsa-miR-4793-3p, hsa-miR-147a, hsa-miR-6852-5p, hsa-miR-3714, hsa-miR-5006-3p, hsa-miR-23b-5p, hsa-miR-6808-5p, hsa-miR-455-3p, hsa-miR-2054, hsa-miR-766-3p, hsa-miR-4789-3p, hsa-miR-122-5p, hsa-miR-3191-5p, hsa-miR-6849-3p,
hsa-miR-6879-3p, hsa-miR-155-5p, hsa-miR-4784, hsa-miR-6763-5p, hsa-miR-367-3p, hsa-miR-548t-5p, hsa-miR-215-5p, hsa-miR-9-5p, hsa-miR-6732-5p, hsa-miR-6833-5p, hsa-miR-3941, hsa-miR-454-3p, hsa-miR-7150, hsa-miR-4524b-3p, hsa-miR-423-3p, hsa-miR-326, hsa-miR-6507-3p, hsa-miR-744-5p, hsa-miR-4258, hsa-miR-301a-3p, hsa-miR-548g-5p, hsa-miR-6884-5p, hsa-miR-4522, hsa-miR-593-3p, hsa-miR-223-5p,
hsa-miR-7974, hsa-miR-6086, hsa-miR-1276, hsa-miR-93-3p, hsa-miR-500b-5p, hsa-miR-125b-5p, hsa-miR-6720-5p, hsa-miR-4782-5p, hsa-miR-372-5p, hsa-miR-6791-3p, hsa-miR-375-3p, hsa-miR-1912-3p, hsa-miR-550b-3p, hsa-miR-297, hsa-miR-940, hsa-miR-1-3p, hsa-miR-365a-5p, hsa-miR-371b-5p, hsa-miR-6761-5p, hsa-miR-4645-5p, hsa-miR-7151-3p, hsa-miR-508-5p, hsa-miR-4292, hsa-miR-539-3p, hsa-miR-32-5p,
hsa-miR-581, hsa-miR-514a-5p, hsa-miR-339-5p, hsa-miR-6878-5p, hsa-miR-6741-3p, hsa-miR-6512-5p, hsa-miR-4650-3p
